positive regulation of ovarian follicle development
Sus scrofa, Gene Ontology annotations

Any process that activates or increases the frequency, rate or extent of ovarian follicle development.

Identifier: GO:2000386
Parent terms: is a positive regulation of developmental process; is a regulation of ovarian follicle development
Regulates: positively regulates ovarian follicle development
Aspect: biological process
Evidence codes: IEA electronic annotation; ISS sequence or structural similarity

Genes annotated directly (1):
- ZP3 (zona pellucida glycoprotein 3): involved in, IEA; ISS
